microRNA set: type B pancreatic cell fate commitment (GO:0003327)
Species: Mus musculus
Database: miEAA, GO Annotations indirect mature

microRNAs (2):
- mmu-miR-374b-5p
- mmu-miR-369-3p
